Interferon induced transmembrane protein family (IFITM)
Homo sapiens, HGNC gene groups

Interferon inducible transmembrane proteins have diverse roles, including the control of cell proliferation, promotion of homotypic cell adhesion, protection against viral infection, promotion of bone matrix maturation and mineralisation, and mediating germ cell development. References: PMID:29162141, PMID:24480526, PMID:21166591.

Identifier: HGNC group 1598

Members (5):
IFITM1, IFITM10, IFITM2, IFITM3, IFITM5
